Organism: Sus scrofa
Source: Gene Ontology annotations
Aspect: biological process
Evidence codes: IEA electronic annotation; ISS sequence or structural similarity

Genes annotated directly (1):
- PDE2A (phosphodiesterase 2A): involved in, ISS

Genes annotated directly: involved in, IEA (5):
ASIP, APLP1, AGRP, MGRN1, PDE3A

Further genes annotated to more specific terms (2):
ATP2B4, CRTC3

GO term: negative regulation of adenylate cyclase-activating G protein-coupled receptor signaling pathway
Any process that stops, prevents or reduces the frequency, rate or extent of an adenylate cyclase-activating G protein-coupled receptor signaling pathway.
Identifier: GO:0106072
Synonyms: negative regulation of adenylate cyclase-activating G-protein coupled receptor signaling pathway
Parent terms: is a negative regulation of G protein-coupled receptor signaling pathway; is a regulation of adenylate cyclase-activating G protein-coupled receptor signaling pathway
Regulates: negatively regulates adenylate cyclase-activating G protein-coupled receptor signaling pathway
Child terms with annotated genes: negative regulation of adenylate cyclase-activating adrenergic receptor signaling pathway (2)
